GO term: chromosome segregation
Species: Macaca mulatta
Database: Gene Ontology annotations
Description: The process in which genetic material, in the form of chromosomes, is organized into specific structures and then physically separated and apportioned to two or more sets. In eukaryotes, chromosome segregation begins with the condensation of chromosomes, includes chromosome separation, and ends when chromosomes have completed movement to the spindle poles.
Identifier: GO:0007059
Synonyms: chromosome division
Parent terms: is a cell cycle process
Child terms with annotated genes: spindle assembly (84); chromosome separation (9); nuclear chromosome segregation (184)
Aspect: biological process
Evidence codes: IBA biological aspect of ancestor; IEA electronic annotation

Genes annotated directly: involved in, IEA (33):
CIAO2B, CENPC, MIS12, SRPK1, RCC1, RPS3, BRCA1, CENPF, PPP2R1A, CCDC86, FIRRM, NTMT1, CENPN, RGS14, CENPE, BEX4, NDC80, HJURP, SGO1, SPAG5, DSN1, UVRAG, KNSTRN, TOP2A, MTCL2,
ABRAXAS2, USP44, ERCC2, DDX3X, INCENP, CFAP100, PHF13, SETDB2

Genes annotated directly: involved in, IBA (13):
CDCA2, NDE1, PPP1R7, TLK1, CENPH, NAA60, TOP1, BIRC5, A0A5F8AM90, TTK, SPC24, DLGAP5, H9H3J4

Genes annotated directly: involved in, IBA; IEA (5):
CDK5RAP2, CENPT, MKI67, NEK2, SKA1

Genes annotated directly: involved in, IEA; IBA (7):
CENPW, SPC25, NDEL1, SKA3, TLK2, NEK6, SKA2

Further genes annotated to more specific terms (197):
A0A1D5QK65, A0A1D5RJ78, A0A5F8A6J7, AAAS, ABRAXAS1, AKAP8, AKAP8L, ANKRD53, ARHGEF10, AURKB, BAG6, BECN1, BOD1, BUB3, C1H1orf146, C7H14orf39, CCDC61, CCDC66, CCDC69, CCNB1, CDC23, CDCA8, CDT1, CENATAC, CENPA,
CENPI, CENPQ, CEP192, CEP57, CEP57L1, CEP63, CHAMP1, CHEK2, CHMP1B, CHMP2A, CHMP2B, CHMP3, CHMP4A, CHMP4B, CHMP4C, CHMP5, CHMP6, CHMP7, CLASP1, CLASP2, CSNK1D, CUL3, DCTN2, DDB1, DIS3L2,
EML3, EML4, ESPL1, FARSA, FBXO47, GEM, GOLGA2, GTF2B, H3-3B, H3Y1, HAUS1, HAUS2, HAUS3, HAUS4, HAUS5, HAUS6, HAUS7, HAUS8, HDAC3, HORMAD1, HORMAD2, IHO1, INO80, KANSL1, KANSL3,
KASH5, KATNB1, KIF11, KIF14, KIF18A, KIF18B, KIF22, KIF23, KIF2A, KIF2B, KIF2C, KIF3B, KIF4A, KIF4B, KIFC1, KLHDC8B, KNL1, KNTC1, KPNB1, LATS1, LOC703593, LOC716070, LSM14A, LZTS2, M1AP,
MAD1L1, MAJIN, MAP1S, MAP9, MAPRE1, MAPRE2, MEI4, MEIOB, MEIOC, MISP, MSH5, MZT1, NCAPD2, NCAPD3, NCAPG, NCAPG2, NCAPH, NCAPH2, NCOR1, NEK7, NIPBL, NSL1, NUDC, NUF2, NUMA1,
NUP62, NUSAP1, PIBF1, PLK1, POLN, PPP2R1B, PPP2R5D, PRC1, PRICKLE1, PSMC3IP, PSRC1, PTTG1, RAB11A, RAB24, RACGAP1, RANGRF, RB1, RECQL5, RHOA, RNF212, RNF212B, RRS1, SAC3D1, SGO2, SHOC1,
SIRT7, SMARCAD1, SMC1A, SMC2, SMC3, SMC4, SNTB2, SOX7, SPATA22, SPDL1, SPICE1, STAG1, STAG2, STARD9, SUN1, SYCE1, SYCE1L, SYCE3, SYCP1, TERB1, TERB2, TEX11, TEX12, TEX14, TEX15,
TM9SF1, TOP2B, TOP3A, TPX2, TRAPPC12, TRIP13, TTN, TUBG2, TUBGCP2, TUBGCP3, TUBGCP4, TUBGCP5, TUBGCP6, UHRF1, VPS4A, VPS4B, WAPL, WASHC5, WRAP73, ZNF207, ZW10, ZWINT
